Organism: Mus musculus
Source: MSigDB 2026.2.Mm, Mammalian Phenotype Ontology

Members (61):
Il27, Pclaf, Themis, Lair1, Dcaf15, Hcfc2, Pdcd1, Lrba, Cttnbp2, Diaph1, Tgfa, Tap1, Cd5, Gmds, Foxn4, Nfic, Hbs1l, Fgl2, Cd22, Il2, Txnip, C9orf72, Sik3, Spred1, Ltn1,
Sh2b3, Duoxa2, Pax5, Zap70, Arpc1b, Mir146, Pepd, Ncf2, Arhgef1, Cog6, Siglecg, Tgfb1, Trex1, Krt1, Ikbkb, Dph6, Lrrc8a, Ctsl, Il1rl2, Sytl1, Zscan10, Arl4d, Setd5, Ptpn22, Pi16,
Ptgdr, Nfatc1, Mmp20, Stat5b, Nup210, Cd247, Il36g, Bcl2l11, Card11, Bach2, Pik3r1

Set: MP_INCREASED_REGULATORY_T_CELL_NUMBER
greater number of the specialized subpopulation of T cells that act to suppress activation of the immune system and thus maintain immune system homeostasis and prevent pathological self-reactivity
Exact source: MP:0004973
